Lymphoma, Non-Hodgkin
Homo sapiens, DisGeNET, curated associations

UMLS: C0024305
Class: Neoplastic Process

Associated genes (32):
- BCL2 (BCL2 apoptosis regulator): score 0.60; CTD, UNIPROT; 2 papers
- BCL6 (BCL6 transcription repressor): score 0.60; CGI, CTD; 1 papers
- RAD54L (RAD54 like): score 0.60; CGI, CTD, UNIPROT; 0 papers
- RAD54B (RAD54 homolog B): score 0.60; CGI, CTD, UNIPROT; 0 papers
- FAS (Fas cell surface death receptor): score 0.54; CGI, UNIPROT; 0 papers
- CASP10 (caspase 10): score 0.54; CGI, CTD; 0 papers
- CSF3 (colony stimulating factor 3): score 0.40; CTD; 1 papers
- MTHFR (methylenetetrahydrofolate reductase): score 0.40; CTD; 1 papers
- HLA-DRB1 (major histocompatibility complex, class II, DR beta 1): score 0.39; CTD; 1 papers
- NPM1 (nucleophosmin 1): score 0.38; CGI; 0 papers
- NBN (nibrin): score 0.37; CGI; 0 papers
- TYMS (thymidylate synthetase): score 0.37; CTD; 1 papers
- SHMT1 (serine hydroxymethyltransferase 1): score 0.35; CTD; 1 papers
- CBS (cystathionine beta-synthase): score 0.34; CTD; 1 papers
- CD79B (CD79b molecule): score 0.33; CGI; 0 papers
- BRAF (B-Raf proto-oncogene, serine/threonine kinase): score 0.32; CGI; 0 papers
- CYP2E1 (cytochrome P450 family 2 subfamily E member 1): score 0.32; CTD; 1 papers
- PAX5 (paired box 5): score 0.32; CGI; 0 papers
- CD79A (CD79a molecule): score 0.31; CGI; 0 papers
- CSF2 (colony stimulating factor 2): score 0.31; CTD; 3 papers
- IFNA2 (interferon alpha 2): score 0.31; CTD; 1 papers
- TFRC (transferrin receptor): score 0.31; CTD; 1 papers
- BCL10 (BCL10 immune signaling adaptor): score 0.31; CTD; 0 papers
- CHEK2 (checkpoint kinase 2): score 0.31; CTD; 1 papers
- BHMT (betaine--homocysteine S-methyltransferase): score 0.30; CTD; 1 papers
- CREBBP (CREB binding lysine acetyltransferase): score 0.30; CGI; 0 papers
- EPHX1 (epoxide hydrolase 1): score 0.30; CTD; 1 papers
- FPGS (folylpolyglutamate synthase): score 0.30; CTD; 1 papers
- IKBKB (inhibitor of nuclear factor kappa B kinase subunit beta): score 0.30; CGI; 0 papers
- PRF1 (perforin 1): score 0.30; CTD; 0 papers
- SPEN (spen family transcriptional repressor): score 0.30; CGI; 0 papers
- TBL1XR1 (TBL1X/Y related 1): score 0.30; CGI; 0 papers
